KCTD13 (Homo sapiens): relations recorded in curated interaction databases

KCTD13 interacts with ADRB2 (IntAct/BioGRID) [PMID 24561123, 28298427]; ARIH1 (IntAct/BioGRID) [PMID 27565346, 28514442, 33961781]; ARMC7 (IntAct/BioGRID/HPRD) [PMID 16189514, 32296183]; BAG3 (IntAct) [PMID 32814053]; BTBD9 (BioGRID) [PMID 33961781]; CDC37 (IntAct/BioGRID) [PMID 32296183]; CEP97 (BioGRID) [PMID 30404837]; CIT (BioGRID) [PMID 31586073]; CRK (IntAct/BioGRID) [PMID 25814554]; CUL3 (IntAct/BioGRID) [PMID 19782033, 21145461, 25416956, 26100637, 28514442, 28963344 and 5 more]; EXOSC5 (IntAct/BioGRID) [PMID 32296183]; FAF1 (BioGRID) [PMID 26389662]; FLNA (IntAct) [PMID 32814053]; FLNC (IntAct/BioGRID) [PMID 26186194, 28514442, 33961781]; FXR1 (IntAct/BioGRID) [PMID 21653829]; GFPT2 (BioGRID) [PMID 33961781]; GORASP2 (IntAct/BioGRID) [PMID 32296183]; HSPA1L (BioGRID) [PMID 26186194]; HSPB1 (IntAct) [PMID 32814053]; HSPB8 (IntAct/BioGRID) [PMID 26186194, 28514442, 33961781]; KAT7 (IntAct/BioGRID/HPRD) [PMID 16189514]; KCTD10 (IntAct/BioGRID) [PMID 19615732, 26186194, 28514442, 32296183, 33961781]; KIF1B (IntAct) [PMID 32814053]; LAMB4 (IntAct/BioGRID) [PMID 19615732]; LNX1 (IntAct/BioGRID/HPRD) [PMID 16189514, 29892012, 32296183].
KCTD13 interacts with LSM3 (BioGRID) [PMID 33961781]; MAT2A (IntAct) [PMID 32814053]; MTURN (BioGRID) [PMID 33961781]; NDST3 (BioGRID) [PMID 33961781]; NTAQ1 (IntAct/BioGRID) [PMID 32296183]; NUDT18 (IntAct/BioGRID/HPRD) [PMID 16189514]; PCNA (BIND/BioGRID/HPRD) [PMID 11593007]; PFDN2 (IntAct/BioGRID) [PMID 28514442]; PIAS4 (IntAct) [PMID 32814053]; PKP2 (BioGRID) [PMID 33961781]; PLEC (IntAct/BioGRID) [PMID 19615732]; POLD2 (BIND/BioGRID/HPRD) [PMID 11593007]; POLR1C (IntAct/BioGRID) [PMID 32296183]; PPARG (BioGRID) [PMID 16239304]; PRPS1 (IntAct) [PMID 32814053]; PSMA1 (IntAct/BioGRID) [PMID 32296183]; RHOA (BioGRID) [PMID 19782033, 26100637]; RNF11 (IntAct) [PMID 32814053]; SPRTN (BioGRID) [PMID 22902628]; SRPX (IntAct/BioGRID) [PMID 19615732]; TNFAIP1 (IntAct/BioGRID) [PMID 19615732, 21516116, 25416956, 26186194, 28514442, 32296183 and 2 more]; TUBA1A (BioGRID) [PMID 33961781]; TUBB2B (BioGRID) [PMID 33961781]; TWNK (BioGRID) [PMID 33961781]; UBXN7 (BioGRID) [PMID 26389662].
KCTD13 interacts with USP25 (IntAct/BioGRID) [PMID 19615732, 28514442, 33961781]; VTA1 (IntAct/BioGRID/HPRD) [PMID 16189514]; WFS1 (IntAct) [PMID 32814053]; ZMYND19 (IntAct/BioGRID/HPRD) [PMID 16189514, 25416956, 32296183].